Organism: Xenopus laevis
Source: Alliance of Genome Resources disease annotations
Evidence codes: IEA electronic annotation

Associated genes (2):
- fa2h.S (fatty acid 2-hydroxylase S homeolog): implicated via orthology, IEA based on FA2H (Hsa)
- fa2h.L (fatty acid 2-hydroxylase L homeolog): implicated via orthology, IEA based on FA2H (Hsa)

Disease: hereditary spastic paraplegia 35
A hereditary spastic paraplegia that has material basis in mutation in the FA2H gene on chromosome 16q23.1.
Identifier: DOID:0110786
Synonyms: autosomal recessive spastic paraplegia 35; autosomal recessive spastic paraplegia 35, with or without neurodegeneration; autosomal recessive spastic paraplegia type 35; dysmyelinating leukodystrophy and spastic paraparesis; dysmyelinating leukodystrophy and spastic paraparesis with or without dystonia; FA2H-RELATED CONDITION
Parent terms: is a autosomal recessive disease; is a hereditary spastic paraplegia
